Set: PMC3921124-pone.0087610.s009.pdf-1-ESR1 1 ESR1
Species: Homo sapiens
Database: Enrichr library Rummagene transcription factors
Study: PMC3921124
Set type: gene sets mined from supplementary tables of open-access papers
Resource: https://rummagene.com/

Genes (15):
- GATA3 (GATA binding protein 3)
- INPP4B (inositol polyphosphate-4-phosphatase type II B)
- IRS1 (insulin receptor substrate 1)
- MAP2K1 (mitogen-activated protein kinase kinase 1)
- MAPK9 (mitogen-activated protein kinase 9)
- NFKB1 (nuclear factor kappa B subunit 1)
- PARK7 (Parkinsonism associated deglycase)
- PGR (progesterone receptor)
- RAD50 (RAD50 double strand break repair protein)
- RPS6 (ribosomal protein S6)
- SCD (stearoyl-CoA desaturase)
- SMAD3 (SMAD family member 3)
- SRC (SRC proto-oncogene, non-receptor tyrosine kinase)
- TP53 (tumor protein p53)
- TSC2 (TSC complex subunit 2)
